ICD10:Q85
Homo sapiens, DISEASES (Jensen lab), knowledge channel; confidence from 1 to 5

Genes annotated directly: confidence 5, MedlinePlus (5):
NF1 STK11 TSC1 TSC2 VHL
